Organism: Homo sapiens
Source: Enrichr library ProteomicsDB 2020
Set type: proteins with high abundance in a cell line or tissue by mass spectrometry
Resource: https://www.proteomicsdb.org/

Genes (184):
PPP1R11, OSBPL6, PSMD2, ARHGAP39, ZFAND5, ATG13, PPP1CC, TNC, SREBF2, EPC1, YWHAE, PSPH, EVI5, LMTK2, TCEAL4, EIF3H, FCER1G, MOCOS, CKS1B, CBX6, CIT, MTCL2, CNN1, SASS6, ZNF277,
FAAP100, CENPF, AHR, RP9, MAGEA1, TSEN15, ANKRD54, FAM168A, GGNBP2, YTHDF3, CKS2, ARK2N, CLIC4, PMM1, PDE1C, TRIO, USP40, EIF2S1, POLI, CYTH3, TRMT13, SENP6, LIMCH1, OTUD5, CDC25B,
NAP1L5, ZBTB2, BAG3, TRIM44, SLAIN1, MSRB3, KIF4A, MICALL2, CASZ1, NARS1, FOSL2, CUEDC2, RIC8A, LARP6, FBXO11, HMMR, RPS27A, PRSS3, TK1, MPDZ, MAFF, RPL6, SMTN, RGL2, IL18R1,
R3HCC1L, TBC1D22B, BCOR, CCT4, PHF12, IFT20, ELOF1, SIX5, FOXJ2, TTC21B, AHSA1, REST, LUZP1, AHDC1, BARD1, POLR1H, SACK1G, YBX1, TPCN1, PSD3, TNRC18, RCCD1, MED31, PCGF5, ITGB8,
KATNAL1, RPL12, POLL, TOMM34, SPDL1, EIF4EBP1, STMN2, ANLN, HNRNPA1, FHL2, CDK5RAP2, SERPINB2, CSPP1, TRERF1, AP4S1, SCRN3, RUVBL2, PARVA, SNRNP27, CNN3, MZT1, RLIM, AHSG, TCEAL1, KBTBD2,
SEPTIN10, TFAP4, PHLDB2, MANSC1, ERCC6, ADK, UBL4A, CCDC102A, RCN1, STARD13, PLXNA2, NABP2, CPA4, SET, MYO5C, LATS1, PPP2R3A, PLA2G15, SH3BGRL3, CLSPN, ANAPC16, GTF2IRD1, DYNLT3, EIF3G, TP53,
MIER3, RPL29, NFIB, PSMC2, PURB, GTSE1, TPRN, LYST, LRRC58, AKR1B1, DAPK3, PHF21A, ESPL1, SHCBP1, FAM120C, RNF7, GPN2, SIK2, UAP1, APOBEC3B, NDEL1, DYNC2I2, EIF4A1, FUBP3, UACA,
ZBTB25, YARS1, RAD51, TAF10, CSRP1, NCAPH2, TNRC6C, SNX14, ADAT1

Set: Melanoma MALME-3M BTO:0004162 MALME3M NCI60
